# positive regulation of canonical Wnt signaling pathway

Organism: Xenopus tropicalis
Source: Gene Ontology annotations
Aspect: biological process
Evidence codes: IBA biological aspect of ancestor; IEA electronic annotation; IMP mutant phenotype; ISS sequence or structural similarity

Any process that increases the rate, frequency, or extent of the Wnt signaling pathway through beta-catenin, the series of molecular signals initiated by binding of a Wnt protein to a frizzled family receptor on the surface of the target cell, followed by propagation of the signal via beta-catenin, and ending with a change in transcription of target genes.

Genes annotated directly (5):
- bambi (BMP and activin membrane-bound inhibitor): acts upstream of or within, IEA
- lgr4 (leucine-rich repeat containing G protein-coupled receptor 4): acts upstream of or within, ISS | involved in, IBA
- lgr5 (leucine-rich repeat containing G protein-coupled receptor 5): acts upstream of or within, ISS | involved in, IBA
- ppp2r3a (protein phosphatase 2 regulatory subunit B''alpha): acts upstream of or within, IMP PMID:16567647
- rnf146 (ring finger protein 146): acts upstream of or within, ISS

Genes annotated directly: involved in, IBA (19):
- gpc3 (glypican 3)
- csnk1g2 (casein kinase 1 gamma 2)
- csnk1e (casein kinase 1 epsilon)
- adgra2 (adhesion G protein-coupled receptor A2)
- csnk1g1 (casein kinase 1 gamma 1)
- rspo3 (R-spondin 3)
- rspo1 (R-spondin 1)
- lypd6 (LY6/PLAUR domain containing 6)
- gpc5 (glypican 5)
- caprin2 (caprin family member 2)
- daam2 (dishevelled associated activator of morphogenesis 2)
- LOC116407834
- ubr5 (ubiquitin protein ligase E3 component n-recognin 5)
- rspo2 (R-spondin 2)
- ppm1a (protein phosphatase, Mg2+/Mn2+ dependent 1A)
- zranb1 (zinc finger RANBP2-type containing 1)
- csnk1g3 (casein kinase 1 gamma 3)
- plekha4 (pleckstrin homology domain containing, family A (phosphoinositide binding specific) member 4)
- ppm1b (protein phosphatase, Mg2+/Mn2+ dependent 1B)

Identifier: GO:0090263
Synonyms: positive regulation of canonical Wnt receptor signaling pathway; positive regulation of canonical Wnt receptor signalling pathway; positive regulation of canonical Wnt-activated signaling pathway; positive regulation of Wnt receptor signaling pathway through beta-catenin
Parent terms: is a positive regulation of Wnt signaling pathway; is a regulation of canonical Wnt signaling pathway
Regulates: positively regulates canonical Wnt signaling pathway
